Relations of Homo sapiens TP53I13 in curated interaction databases, through Pathway Commons

TP53I13 interacts with CLEC12B (BioGRID) [PMID 33961781]; KLHL8 (IntAct/BioGRID) [PMID 32296183]; PCDHB11 (IntAct/BioGRID) [PMID 28514442, 33961781]; TMED7 (BioGRID) [PMID 33961781]; TOP3B (BioGRID) [PMID 35748872]; TRIM7 (IntAct/BioGRID) [PMID 32296183].